Disease: autosomal recessive intellectual developmental disorder 40
Species: Homo sapiens
Database: Alliance of Genome Resources disease annotations
Description: An autosomal recessive intellectual developmental disorder that has material basis in homozygous mutation in the TAF2 gene on chromosome 8q24.
Identifier: DOID:0081205
Synonyms: Mental Retardation, Autosomal Recessive 40; MICROCEPHALY-THIN CORPUS CALLOSUM-INTELLECTUAL DISABILITY SYNDROME; MRT40; NEDFCF; neurodevelopmental disorder with feeding difficulties, thin corpus callosum, and foot deformity; TAF2-RELATED CONDITION
Parent terms: is a autosomal recessive intellectual developmental disorder
Evidence codes: IAGP association of genotype and phenotype

Associated genes (1):
- TAF2 (TATA-box binding protein associated factor 2): implicated, IAGP
